# nicotinamide-nucleotide adenylyltransferase activity

Organism: Canis lupus familiaris
Source: Gene Ontology annotations
Aspect: molecular function
Evidence codes: IBA biological aspect of ancestor; IEA electronic annotation

Catalysis of the reaction: beta-nicotinamide D-ribonucleotide + ATP + H+ = diphosphate + NAD+.

Genes annotated directly (3):
- NMNAT1 (nicotinamide nucleotide adenylyltransferase 1): enables, IEA; IBA
- NMNAT2 (nicotinamide nucleotide adenylyltransferase 2): enables, IEA
- NMNAT3 (nicotinamide nucleotide adenylyltransferase 3): enables, IEA; IBA

Identifier: GO:0000309
Synonyms: ATP:nicotinamide-nucleotide adenylyltransferase activity
Parent terms: is a adenylyltransferase activity
